Organism: Homo sapiens
Source: KEA3, NetworKIN library
Content: substrates predicted by NetworKIN

Predicted substrates (65):
- ACSL4 (acyl-CoA synthetase long chain family member 4)
- GYS2 (glycogen synthase 2)
- KCNN2 (potassium calcium-activated channel subfamily N member 2)
- PDHA1 (pyruvate dehydrogenase E1 subunit alpha 1)
- MAPK14 (mitogen-activated protein kinase 14)
- SH3GL2 (SH3 domain containing GRB2 like 2, endophilin A1)
- EGFR (epidermal growth factor receptor)
- PKMYT1 (protein kinase, membrane associated tyrosine/threonine 1)
- SLC9A1 (solute carrier family 9 member A1)
- PRKAR2A (protein kinase cAMP-dependent type II regulatory subunit alpha)
- BAD (BCL2 associated agonist of cell death)
- SH3KBP1 (SH3 domain containing kinase binding protein 1)
- HRAS (HRas proto-oncogene, GTPase)
- RPS6 (ribosomal protein S6)
- MEF2C (myocyte enhancer factor 2C)
- H2AX (H2A.X variant histone)
- EPN1 (epsin 1)
- MAPK7 (mitogen-activated protein kinase 7)
- DLG3 (discs large MAGUK scaffold protein 3)
- SURF4 (surfeit 4)
- EP300 (EP300 lysine acetyltransferase)
- SLC6A8 (solute carrier family 6 member 8)
- L1CAM (L1 cell adhesion molecule)
- RPS6KA6 (ribosomal protein S6 kinase A6)
- ATF1 (activating transcription factor 1)
- NUMB (NUMB endocytic adaptor protein)
- AP2S1 (adaptor related protein complex 2 subunit sigma 1)
- RRP9 (ribosomal RNA processing 9, U3 small nucleolar RNA binding protein)
- RPS6KA5 (ribosomal protein S6 kinase A5)
- PLD1 (phospholipase D1)
- EPS15 (epidermal growth factor receptor pathway substrate 15)
- ATF4 (activating transcription factor 4)
- AATF (apoptosis antagonizing transcription factor)
- HSPB1 (heat shock protein family B (small) member 1)
- RPS6KA3 (ribosomal protein S6 kinase A3)
- KRT77 (keratin 77)
- RPS6KA4 (ribosomal protein S6 kinase A4)
- UBASH3B (ubiquitin associated and SH3 domain containing B)
- YBX1 (Y-box binding protein 1)
- GDI1 (GDP dissociation inhibitor 1)
- BUB1 (BUB1 mitotic checkpoint serine/threonine kinase)
- CASP8 (caspase 8)
- SRF (serum response factor)
- FOS (Fos proto-oncogene, AP-1 transcription factor subunit)
- ABCG2 (ATP binding cassette subfamily G member 2 (JR blood group))
- STK11 (serine/threonine kinase 11)
- CREBBP (CREB binding lysine acetyltransferase)
- ARHGEF6 (Rac/Cdc42 guanine nucleotide exchange factor 6)
- CREB1 (cAMP responsive element binding protein 1)
- AP2M1 (adaptor related protein complex 2 subunit mu 1)
- HTR2A (5-hydroxytryptamine receptor 2A)
- MAPK1 (mitogen-activated protein kinase 1)
- FPGS (folylpolyglutamate synthase)
- TSC2 (TSC complex subunit 2)
- DNM1 (dynamin 1)
- GYS1 (glycogen synthase 1)
- EPS15L1 (epidermal growth factor receptor pathway substrate 15 like 1)
- MTOR (mechanistic target of rapamycin kinase)
- FGF2 (fibroblast growth factor 2)
- ESR1 (estrogen receptor 1)
- SHANK1 (SH3 and multiple ankyrin repeat domains 1)
- ATRX (ATRX chromatin remodeler)
- MAPK3 (mitogen-activated protein kinase 3)
- PDPK1 (3-phosphoinositide dependent protein kinase 1)
- KRT18 (keratin 18)

Kinase: RSK2 (ribosomal protein S6 kinase A3)
